Pathway: Hypophosphatasia
Species: Rattus norvegicus
Database: SMPDB, Enrichment Map gene sets
Identifier: SMP0000503
Note: members projected from human orthologs

Genes (2):
Aox1 Alpl
